# trans-Golgi Network Vesicle Budding

Organism: Homo sapiens
Source: Harmonizome dataset Reactome Pathways
Set type: pathway
Association: protein-pathway associations from curated pathways
Measurement: association by literature curation

Genes (61):
ARF1 GNS HSPA8 SH3D19 GAK TPD52 CLTC TGOLN2 ARRB1 SH3GL2 DNM2 DTNBP1 SNAPIN PICALM AP1S1 AP1G1 RAB5C HIP1R CLTA VAMP2 AP1B1 CLINT1 SNX2 BLOC1S6 FTL
VAMP7 PUM1 SORT1 GBF1 NAPA CPD AP4E1 CTSZ DNAJC6 AP4B1 STX4 PIK3C2A BLOC1S1 TPD52L1 YIPF6 TXNDC5 M6PR AP3B1 IGF2R AP3S1 AP1S3 DNASE2 AP1S2 AP1M1 BLOC1S3
BLOC1S4 VAMP8 NECAP1 SNAP23 SNX5 OCRL AP1M2 TFRC SNX9 TBC1D8B FTH1

Link: http://www.reactome.org/PathwayBrowser/#/R-HSA-199992
